Organism: Homo sapiens
Source: miEAA, GO Annotations indirect mature

microRNAs (177):
hsa-miR-302e, hsa-miR-766-3p, hsa-miR-6852-5p, hsa-miR-6722-3p, hsa-miR-4652-3p, hsa-miR-30b-3p, hsa-miR-6838-3p, hsa-miR-1205, hsa-miR-6787-5p, hsa-miR-892c-3p, hsa-miR-4743-3p, hsa-miR-449a, hsa-miR-939-3p, hsa-miR-302a-3p, hsa-miR-519d-3p, hsa-miR-6799-5p, hsa-miR-7158-5p, hsa-miR-449b-5p, hsa-miR-6779-5p, hsa-miR-4456, hsa-miR-6507-3p, hsa-miR-3689a-3p, hsa-miR-193b-3p, hsa-miR-520e-3p, hsa-miR-4756-5p,
hsa-miR-190a-3p, hsa-miR-320a-3p, hsa-miR-6777-5p, hsa-miR-4731-5p, hsa-miR-6825-5p, hsa-miR-629-5p, hsa-miR-6842-5p, hsa-miR-4270, hsa-miR-34c-5p, hsa-miR-4708-3p, hsa-miR-34a-5p, hsa-miR-9-5p, hsa-miR-7151-3p, hsa-miR-3192-5p, hsa-miR-615-3p, hsa-miR-548z, hsa-miR-4791, hsa-miR-7850-5p, hsa-miR-93-5p, hsa-miR-6871-3p, hsa-miR-302b-3p, hsa-miR-6835-5p, hsa-miR-6754-5p, hsa-miR-16-5p, hsa-miR-6803-5p,
hsa-miR-520c-3p, hsa-miR-8072, hsa-miR-3960, hsa-miR-215-5p, hsa-miR-542-5p, hsa-miR-6883-5p, hsa-miR-548au-3p, hsa-miR-1321, hsa-miR-149-5p, hsa-miR-541-3p, hsa-miR-7704, hsa-miR-5004-3p, hsa-miR-520g-3p, hsa-miR-6751-5p, hsa-miR-1281, hsa-miR-548p, hsa-miR-4503, hsa-miR-6792-5p, hsa-miR-6785-5p, hsa-miR-150-5p, hsa-miR-4769-5p, hsa-miR-504-5p, hsa-miR-6769b-5p, hsa-miR-520d-3p, hsa-miR-5011-5p,
hsa-miR-5089-5p, hsa-miR-520a-3p, hsa-miR-661, hsa-miR-383-3p, hsa-miR-526b-3p, hsa-miR-4676-3p, hsa-miR-6836-3p, hsa-miR-548d-3p, hsa-miR-335-5p, hsa-miR-4438, hsa-miR-5003-5p, hsa-miR-3613-3p, hsa-miR-6132, hsa-miR-7106-5p, hsa-miR-6742-3p, hsa-miR-3689b-3p, hsa-miR-210-3p, hsa-miR-1273h-5p, hsa-miR-6809-5p, hsa-miR-6747-3p, hsa-miR-3940-3p, hsa-miR-149-3p, hsa-miR-4320, hsa-miR-302d-3p, hsa-miR-129-5p,
hsa-miR-6889-5p, hsa-miR-7110-5p, hsa-miR-1827, hsa-miR-1909-3p, hsa-miR-2861, hsa-miR-4766-3p, hsa-miR-373-3p, hsa-miR-6752-5p, hsa-miR-20a-5p, hsa-miR-483-3p, hsa-miR-125a-5p, hsa-miR-619-5p, hsa-miR-6783-3p, hsa-miR-5589-5p, hsa-miR-548bb-3p, hsa-miR-3119, hsa-miR-20b-5p, hsa-miR-1277-5p, hsa-miR-1261, hsa-miR-6769a-5p, hsa-miR-548as-3p, hsa-miR-372-3p, hsa-miR-26b-5p, hsa-miR-122b-3p, hsa-miR-548h-3p,
hsa-miR-520b-3p, hsa-miR-3116, hsa-miR-4728-5p, hsa-miR-6796-3p, hsa-miR-1908-5p, hsa-miR-192-5p, hsa-miR-3065-3p, hsa-miR-4693-5p, hsa-miR-637, hsa-miR-766-5p, hsa-miR-3689c, hsa-miR-452-5p, hsa-miR-548ac, hsa-miR-218-5p, hsa-miR-17-5p, hsa-miR-3194-3p, hsa-miR-1343-3p, hsa-miR-106b-5p, hsa-miR-4467, hsa-miR-6780a-5p, hsa-miR-186-3p, hsa-miR-93-3p, hsa-miR-8068, hsa-miR-5001-3p, hsa-miR-891a-3p,
hsa-miR-375-3p, hsa-miR-3620-3p, hsa-miR-6791-3p, hsa-miR-520h, hsa-miR-6836-5p, hsa-miR-3688-5p, hsa-miR-490-3p, hsa-miR-654-5p, hsa-miR-6506-5p, hsa-miR-302c-3p, hsa-miR-3201, hsa-miR-6839-3p, hsa-miR-21-3p, hsa-miR-6504-3p, hsa-miR-7851-3p, hsa-miR-6829-3p, hsa-miR-663a, hsa-miR-8485, hsa-miR-1283, hsa-miR-92a-2-5p, hsa-miR-512-3p, hsa-miR-4441, hsa-miR-4654, hsa-miR-660-3p, hsa-miR-6778-3p,
hsa-miR-106a-5p, hsa-miR-4739

microRNA set: establishment of epithelial cell polarity (GO:0090162)
